microRNA set: mir-802
Organism: Rattus norvegicus
Source: miEAA, miRBase Family precursor

microRNAs (1):
rno-mir-802
